regulation of proteasomal protein catabolic process
Rattus norvegicus, Gene Ontology annotations

Any process that modulates the rate, frequency, or extent of the chemical reactions and pathways resulting in the breakdown of a protein or peptide by hydrolysis of its peptide bonds that is mediated by the proteasome.

Identifier: GO:0061136
Parent terms: is a regulation of protein catabolic process
Regulates: regulates proteasomal protein catabolic process
Child terms with annotated genes: regulation of proteasomal ubiquitin-dependent protein catabolic process (137); negative regulation of proteasomal protein catabolic process (68); positive regulation of proteasomal protein catabolic process (111); regulation of ERAD pathway (24)
Aspect: biological process
Evidence codes: IBA biological aspect of ancestor; IEA electronic annotation; IMP mutant phenotype; ISO sequence orthology; ISS sequence or structural similarity

Genes annotated directly (6):
- Dlgap1 (DLG associated protein 1): involved in, IMP PMID:15496675
- Dnaaf4 (dynein axonemal assembly factor 4): involved in, ISS; ISO
- Pkd1 (polycystin 1, transient receptor potential channel interacting): acts upstream of or within, ISO | involved in, IEA
- Psme1 (proteasome activator subunit 1): involved in, IBA; ISO
- Psme2 (proteasome activator subunit 2): involved in, IBA; ISO
- Rhbdf1 (rhomboid 5 homolog 1): involved in, ISS; ISO

Genes annotated directly: involved in, ISO (17):
Psma3, Psmb3, Nudt15, Psme3, Prkaca, Psma2, Apoe, Psma6, Psmb4, Psmb1, Psmb7, Psma7, Uchl5, Psma5, Psmb6, Psmb5, Usp14

Genes annotated directly: acts upstream of or within, ISO (5):
Pithd1 Epm2a Nfe2l1 Ubb Btrc

Genes annotated directly: involved in, IEA; ISO (6):
- Gpx1 (glutathione peroxidase 1)
- Psma1 (proteasome 20S subunit alpha 1)
- Psma4 (proteasome 20S subunit alpha 4)
- Psmb2 (proteasome 20S subunit beta 2)
- Psmd14 (proteasome 26S subunit, non-ATPase 14)
- Tmf1 (TATA element modulatory factor 1)

Further genes annotated to more specific terms (184):
Tlk2, Trib3, Usp38, Hsp90ab1, Gna12, Cbx4, Chfr, Shh, Ubxn1, Mdm2, Ddrgk1, Sirt2, Ube2v2, Sirt1, Csnk2b, Zyg11b, Fbxo32, Cav1, Bag6, Eif3h, Svip, Usp19, Csnk1a1, Nupr1, Prkcg,
Dda1, Map1a, Marchf7, Ubqln1, Hfe, Axin2, Usp25, Ubxn2a, Klhl40, Ophn1, Il33, Osbpl7, Oaz1, Rpl11, Fhit, Bcap31, Ubqln4, Plk3, Fbxw7, Ppef1, Clec16a, Rnft1, Tmem259, Fbxw8, Rnf180,
Vcp, Axin1, Ube2k, Csnk1e, Ogt, Fbxo22, Foxf2, Commd1, Ttc36, Pbk, Tmx1, Nub1, Kcne2, Mtor, Rnf40, Trem2, Usp7, Setsip, Lrrk2, Ubqln2, Dnajb2, Sumo1, Psmd10, Nkd2, Hspa1a,
Styx, Park7, Csnk2a2, Csnk1d, N4bp1, Trim39, Gipc1, Psme3ip1, Xbp1, Trib2, Senp1, Mir128-1, Ecscr, Bbs7, Plk2, Stk33, Usp9x, Pabpn1l, Rack1, Glmn, Stub1, Gsk3b, Plk1, Kat2a, Gsk3a,
Atxn3, Atg7, Psen2, Ccdc6, Cop1, Rybp, Nop53, Gba1, Bag5, Mir128-2, Taf9, Socs5, Det1, Bag2, Prickle1, Phf20l1, Herpud1, Hspbp1, Psmf1, Hspa1b, Lamp3, F8a1, Rad23a, Tmem25, Sirt6,
Akt1, Smarcc1, Desi1, Cdc20, Usp26, Zfand2a, Psen1, Fmr1, Sumo2, Taf1, Clu, Mapk8, Gabarapl2, Aqp11, Tmtc3, Gabarap, Tmem67, Mtm1, Aurka, Wnt10b, Rad23b, Rbx1, Camlg, Zer1, LOC134484027,
Mapk9, Gclc, Pias1, Tf, Rnft2, Sik2, Alad, Araf, Cbfa2t3, Prkn, Sgta, Rnf185, Set, Dab2ip, Csnk2a1, Neurl3, Dvl1, Dab2, Xpo1, Sh3rf2, Usp5, Rchy1, Pabir1, Rgs19, Trib1,
Usp13, Paqr3, Zfp418, Ccar2, Hamp, Ufl1, Wac, Sco1, Fzr1
